Organism: Homo sapiens
Source: Human Phenotype Ontology gene annotations
Further genes annotated only to more specific terms: 589

Genes with this phenotype in their diseases (2):
- CYP27A1 (cytochrome P450 family 27 subfamily A member 1): Cerebrotendinous xanthomatosis (ORPHA:909, occasional)
- DVL1 (dishevelled segment polarity protein 1): autosomal dominant Robinow syndrome 2 (OMIM:616331, 1/9)

Phenotype: Abnormal atrial septum morphology
An abnormality of the interatrial septum.
Identifier: HP:0011994
Synonyms: Abnormal interatrial septum morphology; Abnormality of the atrial septum
Parent terms: is a Abnormal cardiac septum morphology
Child terms with annotated genes: Atrial septal defect (521); Patent foramen ovale (157); Atrial septal dilatation (4)
